# retinal blood vessel morphogenesis

Organism: Homo sapiens
Source: Gene Ontology annotations
Aspect: biological process
Evidence codes: IEA electronic annotation; IMP mutant phenotype; ISS sequence or structural similarity

The process whose specific outcome is the progression of a blood vessel of the retina over time, from its formation to the mature structure.

Genes annotated directly (4):
- COL4A1 (collagen type IV alpha 1 chain): involved in, IMP PMID:20818663
- CYP1B1 (cytochrome P450 family 1 subfamily B member 1): involved in, ISS; IEA
- FZD4 (frizzled class receptor 4): involved in, IEA
- LRP5 (LDL receptor related protein 5): involved in, IMP PMID:15024691; IMP PMID:15346351; IEA

Identifier: GO:0061304
Parent terms: is a blood vessel morphogenesis; is a retina vasculature morphogenesis in camera-type eye
